Organism: Homo sapiens
Source: ChEA3 tissue library, liver
Content: genes co-expressed with the factor in samples of this tissue

Co-expressed genes (300):
IFT22, WDR73, ZSCAN22, B9D2, H2BC19P, RNF220, PTCD1, UFC1, CDPF1, CAMKMT, ISG20L2, RPL15P18, ATP5MC2, SPRYD3, ZNF7, ARHGEF39, HAT1, XTBD1, SERF1A, MRPL10, PSPN, FBXW9, NHP2, NOA1, MRPS21,
MRPL9, IDH3B, NABP2, MIF4GD, DUSP12, NME7, NT5C, CA6, SCNM1, AARD, EXOSC3, MPV17, TMEM147, OXLD1, DRG1, DTYMK, RP4-796I17.5, POLR3K, AKIP1, C11orf98, ARHGAP42P5, RP11-345J4.5, MSL3B, NOSIP, CHCHD2,
SNAPIN, NAXE, POMZP3, RPL3P11, ACBD6, PIGU, PARL, TLL2, COX19, NLRP8, TECR, DYNLT2B, SMPD2, CENPL, NACA4P, USP21, ZDHHC24, ZNF574, ARMC7, SLC39A4, LAMTOR4, BLOC1S3, PDCD2L, DUSP18, ZNF669,
PRR7, IDH3G, ACTL6A, C9orf85, PSMG3, PDZD7, ALKBH4, CCNO, SNRPE, TMEM79, COMMD5, METTL5, TP53RK, TLCD1, MAF1, NUDT17, RUNDC1, LSM4, NR2C2AP, POP7, HIGD2A, NCBP2AS2, PYCR3, RPL5P23, ANKRD19P,
SMIM29, EIF3K, MLST8, RPS7P7, EEF1A1P9, CDKL3, APRT, PEX11B, RBMX2, RNASEH2A, TIMM23, BBLN, SNRPEP5, GEMIN6, UBE2T, RABIF, SNRPD1, FAM86JP, ANKRD16, DNAL4, HDDC3, RPS19, IGHVII-30-43, SUMO3, FIBP,
MRPL48, PDCL3P3, CDCA7, RP4-630J13.1, RP11-187C18.4, AC083855.5, CINP, PTRHD1, SPATA33, SYNPO2L, PGLS, EFNA4, TSLIG3C, ABCC6P2, AL355480.3, REEP4, RPL18, COX6B1, FLAD1, RP11-603J24.7, PDSS1P2, RPL7P24, CENPS-CORT, PDCD2, AC092580.1,
POLR2H, B3GNTL1P1, JPT1, ADISSP, ALG1, GEMIN7, VPS72, UBL7, TRMT112, FAM90A12, RPLP1, CACNA1G, TBCC, PHKG1, PDZD11, RP11-315D16.2, CHCHD6, ATP5F1B, ANKRD54, SNU13, APOO, DDX39A, RPSAP37, MORN3, C9orf152,
IGBP1, MARK2P10, UQCRBP2, SUMO2, NXT1, EEF1A1P1, MRPL43, UBTFL3, AC012306.2, BCAP31, CYC1, PABPC1P1, OR10AH1P, PCIF1, RP3-343K2.4, MRPS16, RUVBL2, RPS14, FAM166AP2, CDKN3, AE000661.36, HSP90AB7P, AC117490.2, SNRPC, CHMP4C,
MED19, RP11-452D2.1, MRPS17P1, KLF3P2, PCLAF, C8orf33, ZNF581, RD3, GFUS, NPM1P6, BNIP1, VDAC3P1, EXOSC4, MB, ZNF526, TXNL4A, BORCS8, YDJC, CHRNB4, PABPC1P3, ZIM3, BTF3, TSEN15, CKS1B, DEFT1P2,
HDAC8, ZNF556, MVB12A, RAC1P2, CD58, SAC3D1, RPL19, MZT2A, RPL32P3, RP11-586E1.1, AL353898.1, HES2, RP11-108B14.1, AC008264.4, P2RX5-TAX1BP3, EFCAB9, HTR1D, RP11-667M19.1, MRPS11, RPL21P119, ACRV1, ZNF713, RP11-15E18.5, CENPM, TRIM7,
CANT1, TESC, C12orf43, RPS6P25, ELOF1, DEGS2, RP11-208P4.1, ATRAID, IL22, CRIP1, LAMTOR3P2, RP11-58A11.2, RP11-248J23.5, PLPP2, THG1L, RPL5, CKS2, UBTFL6, TRIM65, MAP2K5, TRIM11, AL354828.1, HPF1, BOP1, KCNJ1,
NPM1P30, NDUFA3P3, BUD31, RPL12P29, DCTPP1, LYRM4, RP11-889L3.4, TAMM41, BIRC5, ZNF774, PSENEN, TMEM145, YBX1P6, SLC61A1, UBA52P6, SLC75A1, CENPH, RAD1, BIN3, NDUFA8, RPUSD3, ABITRAM, STYXL2, NOTO, GRWD1

Transcription factor: ZNF16 (zinc finger protein 16)
